Organism: Mus musculus
Source: miEAA, MNDR mature

microRNAs (1):
- mmu-miR-21a-5p

microRNA set: systemic lupus erythematosus
